# Nephrogenic Diabetes Insipidus

Organism: Homo sapiens
Source: DisGeNET, all sources
Class: Disease or Syndrome

Score 0.3 or more (3):
AQP2 AVPR2 PRKCA

Score 0.1 to 0.3 (9):
- AQP3 (aquaporin 3 (Gill blood group))
- CLCNKB (chloride voltage-gated channel Kb)
- GRN (granulin precursor)
- SLC4A4 (solute carrier family 4 member 4)
- RNF40 (ring finger protein 40)
- SIRT1 (sirtuin 1)
- AVP (arginine vasopressin)
- BBS1 (Bardet-Biedl syndrome 1)
- CCDC28B (coiled-coil domain containing 28B)

Score below 0.1, mostly text-mined (48):
- ARHGAP4 (Rho GTPase activating protein 4)
- L1CAM (L1 cell adhesion molecule)
- AQP1 (aquaporin 1 (Colton blood group))
- ARHGAP1 (Rho GTPase activating protein 1)
- COX8A (cytochrome c oxidase subunit 8A)
- SCT (secretin)
- VWF (von Willebrand factor)
- FZD4 (frizzled class receptor 4)
- KEAP1 (kelch like ECH associated protein 1)
- LPAR3 (lysophosphatidic acid receptor 3)
- LGR6 (leucine rich repeat containing G protein-coupled receptor 6)
- MRGPRX3 (MAS related GPR family member X3)
- MRGPRX4 (MAS related GPR family member X4)
- GPR151 (G protein-coupled receptor 151)
- OXER1 (oxoeicosanoid receptor 1)
- GPRC6A (G protein-coupled receptor class C group 6 member A)
- MRGPRX1 (MAS related GPR family member X1)
- VN1R17P (vomeronasal 1 receptor 17 pseudogene)
- GPR166P (G protein-coupled receptor 166, pseudogene)
- ADCY6 (adenylate cyclase 6)
- ADRA1A (adrenoceptor alpha 1A)
- ADRA2B (adrenoceptor alpha 2B)
- AQP8 (aquaporin 8)
- AQP5 (aquaporin 5)
- BRS3 (bombesin receptor subtype 3)
- CALCA (calcitonin related polypeptide alpha)
- CANX (calnexin)
- CLCNKA (chloride voltage-gated channel Ka)
- DMD (dystrophin)
- EDNRA (endothelin receptor type A)
- ELF3 (E74 like ETS transcription factor 3)
- EPHA3 (EPH receptor A3)
- G6PD (glucose-6-phosphate dehydrogenase)
- GABPA (GA binding protein transcription factor subunit alpha)
- GPR42 (G protein-coupled receptor 42)
- LNPEP (leucyl and cystinyl aminopeptidase)
- NFE2L2 (NFE2 like bZIP transcription factor 2)
- REN (renin)
- SLC12A1 (solute carrier family 12 member 1)
- SSTR4 (somatostatin receptor 4)
- ST14 (ST14 transmembrane serine protease matriptase)
- LPAR2 (lysophosphatidic acid receptor 2)
- CXCR6 (C-X-C motif chemokine receptor 6)
- WDTC1 (WD and tetratricopeptide repeats 1)
- ACKR3 (atypical chemokine receptor 3)
- PDZD4 (PDZ domain containing 4)
- MINDY4 (MINDY lysine 48 deubiquitinase 4)
- GPBAR1 (G protein-coupled bile acid receptor 1)

UMLS: C0162283
